HP_UNDETECTABLE_LIGHT_ADAPTED_ELECTRORETINOGRAM
Homo sapiens, MSigDB 2026.2.Hs, Human Phenotype Ontology

Undetectable light-adapted electroretinogram. No detectable response to the light-adapted 3.0 ERG (single-flash cone response). This type of ERG measures responses of the cone system; a-waves arise from cone photoreceptors and cone off-bipolar cells; the b-wave comes from On- and Off-cone bipolar cells. [PMID:25502644]

Exact source: HP:0030465

Members (8):
ATF6 CFAP20 CNGA3 CNGB3 GNAT2 PDE6C PDE6H RPGR
